# UGGGGUG

Organism: Mus musculus
Source: miEAA, miRBase Seed family mature

microRNAs (1):
mmu-miR-6964-5p
